spermatogenic failure 2
Homo sapiens, Rat Genome Database disease ontology annotations

A spermatogenic failure that is characterized by azoospermia or severe oligozoospermia that has material basis in homozygous or compound heterozygous mutation in the MSH4 gene on chromosome 1p31.

Identifier: DOID:0070164
Synonyms: ASG; aspermiogenesis factor; SPGF2
Parent terms: is a autosomal dominant disease; is a spermatogenic failure
Evidence codes: IAGP association of genotype and phenotype

Genes annotated directly (1):
- MSH4 (mutS homolog 4): IAGP from ClinVar; IAGP from OMIM; IAGP from ClinVar PMID:25741868
